Gene set: mitochondrial transcription (GO:0006390)
Species: Drosophila melanogaster
Database: FlyEnrichr library GO Biological Process GeneRIF
Set type: genes linked to the term through PubMed papers that mention both

Genes (9):
- Buffy (buffy)
- DJ-1alpha (DJ-1alpha)
- Dref (DNA replication-related element factor)
- Fer2 (48 related 2)
- foxo (forkhead box, sub-group O)
- Idh (Isocitrate dehydrogenase)
- Pdxk (Pyridoxal kinase)
- Pgam5 (Phosphoglycerate mutase 5)
- Thor (thor)
